Organism: Homo sapiens
Source: Harmonizome dataset GO Biological Process Annotations 2025
Set type: biological process
Association: gene-biological process associations from curated gene annotations
Measurement: association by literature curation

Genes (38):
ABCB6, AP1B1, AP1G1, AP1M1, AP1S1, AP1S2, AP1S3, AP3B1, AP3D1, AP3M1, AP3S1, AP3S2, APOE, BACE2, BLOC1S1, BLOC1S2, BLOC1S3, BLOC1S4, BLOC1S5, BLOC1S6, DTNBP1, GPR143, HPS1, HPS3, HPS4,
HPS5, HPS6, KIF13A, LYST, PARD3, PIKFYVE, PMEL, RAB29, RAB32, RAB38, SHROOM2, SNAPIN, TYRP1

Gene list: melanosome organization
A process that is carried out at the cellular level which results in the assembly, arrangement of constituent parts, or disassembly of a melanosome. A melanosome is a tissue-specific, membrane-bounded cytoplasmic organelle within which melanin pigments are synthesized and stored. (Gene Ontology, GO_0032438)
Link: http://amigo.geneontology.org/amigo/term/GO:0032438
